Gene set: Kidney-macrophage
Species: Homo sapiens
Database: Harmonizome dataset Tabula Sapiens Gene-Cell Associations
Description: macrophage from kidney associated with CL_0000235 (Tabula Sapiens)
Set type: cell type
Association: gene-cell type associations by differential expression of gene across cell types
Measurement: gene expression by RNA-seq

Genes (100):
- TAS2R19 (taste 2 receptor member 19)
- MS4A4E (membrane spanning 4-domains A4E)
- FGL2 (fibrinogen like 2)
- C5AR2 (complement C5a receptor 2)
- SIGLEC10 (sialic acid binding Ig like lectin 10)
- GPR82 (G protein-coupled receptor 82)
- RAB39A (RAB39A, member RAS oncogene family)
- ZEB2 (zinc finger E-box binding homeobox 2)
- NAIP (NLR family apoptosis inhibitory protein)
- CHST15 (carbohydrate sulfotransferase 15)
- ADGRE2 (adhesion G protein-coupled receptor E2)
- PLXNC1 (plexin C1)
- ABI3 (ABI family member 3)
- DMXL2 (Dmx like 2)
- CIITA (class II major histocompatibility complex transactivator)
- GPR31 (G protein-coupled receptor 31)
- PRR5L (proline rich 5 like)
- SLFN12 (schlafen family member 12)
- HCLS1 (hematopoietic cell-specific Lyn substrate 1)
- BEST1 (bestrophin 1)
- SLC11A1 (solute carrier family 11 member 1)
- TLR1 (toll like receptor 1)
- FOXN2 (forkhead box N2)
- JAK2 (Janus kinase 2)
- TNFRSF1B (TNF receptor superfamily member 1B)
- IL15 (interleukin 15)
- MPEG1 (macrophage expressed 1)
- DPYD (dihydropyrimidine dehydrogenase)
- MYD88 (MYD88 innate immune signal transduction adaptor)
- CD300E (CD300e molecule)
- IRAK3 (interleukin 1 receptor associated kinase 3)
- TET2 (tet methylcytosine dioxygenase 2)
- NFE2L3 (NFE2 like bZIP transcription factor 3)
- CYBB (cytochrome b-245 beta chain)
- RNF144B (ring finger protein 144B)
- CLEC7A (C-type lectin domain containing 7A)
- ARHGEF6 (Rac/Cdc42 guanine nucleotide exchange factor 6)
- AP1S2 (adaptor related protein complex 1 subunit sigma 2)
- ITGA4 (integrin subunit alpha 4)
- ITGAX (integrin subunit alpha X)
- RNASE6 (ribonuclease A family member 6)
- RGS18 (regulator of G protein signaling 18)
- RCBTB2 (RCC1 and BTB domain containing protein 2)
- CCDC88A (coiled-coil and HOOK domain protein 88A)
- TMEM170B (transmembrane protein 170B)
- IFNGR1 (interferon gamma receptor 1)
- TLR6 (toll like receptor 6)
- COTL1 (coactosin like F-actin binding protein 1)
- LILRB2 (leukocyte immunoglobulin like receptor B2)
- CSGALNACT2 (chondroitin sulfate N-acetylgalactosaminyltransferase 2)
- APAF1 (apoptotic peptidase activating factor 1)
- DUSP6 (dual specificity phosphatase 6)
- NAAA (N-acylethanolamine acid amidase)
- ZDHHC20 (zDHHC palmitoyltransferase 20)
- CCR1 (C-C motif chemokine receptor 1)
- TLR4 (toll like receptor 4)
- IFI30 (IFI30 lysosomal thiol reductase)
- ADPRH (ADP-ribosylarginine hydrolase)
- CTSS (cathepsin S)
- ST8SIA4 (ST8 alpha-N-acetyl-neuraminide alpha-2,8-sialyltransferase 4)
- MAFB (MAF bZIP transcription factor B)
- THEMIS2 (thymocyte selection associated family member 2)
- ARRB2 (arrestin beta 2)
- LYN (LYN proto-oncogene, Src family tyrosine kinase)
- FCHO2 (FCH and mu domain containing endocytic adaptor 2)
- AIF1 (allograft inflammatory factor 1)
- CARD9 (caspase recruitment domain family member 9)
- TBXAS1 (thromboxane A synthase 1)
- RIN3 (Ras and Rab interactor 3)
- MIS18BP1 (MIS18 binding protein 1)
- PTPRJ (protein tyrosine phosphatase receptor type J)
- NAGA (alpha-N-acetylgalactosaminidase)
- PAG1 (phosphoprotein membrane anchor with glycosphingolipid microdomains 1)
- KDM1B (lysine demethylase 1B)
- P2RY13 (purinergic receptor P2Y13)
- ADCY7 (adenylate cyclase 7)
- MTSS1 (MTSS I-BAR domain containing 1)
- LRRC25 (leucine rich repeat containing 25)
- MS4A6A (membrane spanning 4-domains A6A)
- SLC4A8 (solute carrier family 4 member 8)
- NOD2 (nucleotide binding oligomerization domain containing 2)
- GPBAR1 (G protein-coupled bile acid receptor 1)
- IL13RA1 (interleukin 13 receptor subunit alpha 1)
- PTPRE (protein tyrosine phosphatase receptor type E)
- DDX60L (DExD/H-box 60 like)
- PLCB2 (phospholipase C beta 2)
- CPPED1 (calcineurin like phosphoesterase domain containing 1)
- RASSF2 (Ras association domain family member 2)
- CEP295NL (CEP295 N-terminal like)
- WDR26 (WD repeat domain 26)
- AHR (aryl hydrocarbon receptor)
- CHML (CHM like Rab escort protein)
- CX3CR1 (C-X3-C motif chemokine receptor 1)
- PSTPIP2 (proline-serine-threonine phosphatase interacting protein 2)
- IRF5 (interferon regulatory factor 5)
- MCTP1 (multiple C2 and transmembrane domain containing 1)
- TLR2 (toll like receptor 2)
- CD302 (CD302 molecule)
- POU2F2 (POU class 2 homeobox 2)
- CLEC4A (C-type lectin domain family 4 member A)
